Transcription factor: ZNF563 (zinc finger protein 563)
Species: Homo sapiens
Database: TFLink, small- and large-scale evidence

Targets (525):
ABCA2, ACADL, ACBD3, ACHE, ACOT7, ACTL6A, ADGRD2, ADRA1B, ADRB1, AHDC1, AHI1, AKT1, ALDH1A2, ALG1L1P, ALG5, ALKBH2, ANGEL1, AP5Z1, APAF1, ARF3, ARHGAP12, ARHGAP4, ARHGAP45, ARHGEF17, ARID3B,
ARL4A, ARL5C, ARMC10, ARMC7, ASAH1, ASB13, ASB2, ASIC2, ASPSCR1, ATG16L2, ATG5, ATP2A1, ATP5MK, ATP5PB, ATP6V0A1, ATP6V0B, ATP6V1G1, ATP9B, ATXN10, AVPR1A, B4GALNT1, B4GALT6, BCAR1, BCAR3, BCAT2,
BCR, BHLHE40, BID, BIN1, BLM, BMP3, BMPR1A, BMS1, BORCS7, BORCS7-ASMT, BRF2, BRPF3, BRSK2, BTBD2, BTNL9, C19orf73, C1QTNF1, C4orf46, CACNA1G, CACNB2, CASP8, CCDC159, CCDC33, CCDC83, CD58,
CD99L2, CDC14B, CDC37, CDC42BPA, CDC6, CDKL5, CENPA, CEP44, CFAP251, CFAP298, CFAP298-TCP10L, CFAP96, CFTR, CGB7, CH25H, CHCHD6, CIAO1, CIT, CITED2, CLEC3B, CLEC5A, CLIC5, CNN3, CNPY1, CNTROB,
COL14A1, COL8A2, CRACD, CREBZF, CRHR1, CRTC2, CSGALNACT1, CTCFL, CTNNA1, CTNNBIP1, CXXC1, CYP20A1, CYREN, CZIB, DAGLB, DALRD3, DAPP1, DAW1, DCAF13, DCLK2, DCUN1D2, DDIT4, DDX55, DGKZ, DHDH,
DIP2A, DIRAS2, DKKL1, DLST, DLX4, DNAH14, DNAI1, DNAJB2, EFCAB7, EHBP1L1, EIF2B4, EIF5A2, ELAVL2, ELOVL2, EML6, ENC1, ENTPD7, EP300, ERCC1, ESPN, ETFDH, EXO5, EXOC1L, EXOSC8, EXTL2,
EZR, FAM135A, FAM228B, FANCM, FBXO46, FBXO8, FBXW7, FER, FEZF2, FGD5, FGFR1OP2, FKBP3, FLVCR1, FNDC1, FNDC10, FNDC3A, FOLH1, FOXJ3, FUZ, GABARAPL1, GABARAPL2, GALK2, GALNT6, GANAB, GANC,
GAREM2, GARNL3, GET1, GFUS, GGCX, GHR, GJD3, GNB5, GOLPH3L, GPC1, GPC5, GPD1L, GPHN, GPI, GPR108, GRWD1, GTPBP10, GTPBP3, GULP1, H3C1, HABP2, HDLBP, HELZ, HES2, HIBADH,
HLA-DMA, HLA-DRB1, HNRNPH2, HS1BP3, HSD17B6, HSPA13, HSPA8, IFFO1, IFIT2, IFT122, IGHE, IGLV1-47, IL4I1, ING2, INPP5D, INTS13, IPO4, IQCN, IRF2BP2, IRGQ, IRS2, IRX3, IRX4, ISG20, ITGB3,
ITGB3BP, KANK4, KCNH2, KCNJ11, KCNJ15, KCNK1, KCNQ5, KDELR2, KIAA1549, KIAA1586, KLHL4, KNCN, KRT18, LARS1, LATS1, LCA5, LCN8, LCORL, LEPROTL1, LGR5, LIPT2, LIX1L, LMO2, LPCAT3, LRP3,
LRRC32, LRRC71, LSR, LTBP4, LY6G6D, LY6G6E, LY6H, LY6K, LZTR1, LZTS2, MAD1L1, MAP3K7CL, MAP7, MAP7D1, MASP2, MAST2, MBD4, MCUB, ME2, MED15, MEST, METRN, MFSD12, MKLN1, MNT,
MON2, MPP2, MRPL55, MRPS18A, MRPS21, MRPS9, MSS51, MT-ND6, MTERF4, MTNAP1, MYADM, MYEOV, MYO18B, MYO5C, NAA20, NANOS1, NDRG4, NDUFAB1, NDUFAF3, NECTIN4, NELFB, NEU1, NFIX, NHSL2, NHSL3,
NIT1, NKX6-2, NOL4, NPM2, NPNT, NR1D1, NR4A1, NRTN, NT5C1A, NUF2, NUP188, NYAP1, OCIAD1, ODF2L, P2RX2, P2RX4, PARP12, PARP3, PAX6, PCDHAC1, PCLAF, PDCD11, PDCL2, PDE1B, PDE3B,
PEBP1, PEMT, PER1, PEX5, PFDN5, PFN4, PGBD5, PHACTR4, PHLDA3, PIGZ, PIH1D1, PIK3R1, PIK3R2, PKM, PLD3, PLK3, PLS1, PMP22, POLD2, POLR2I, POMK, PPFIA3, PPM1F, PPM1L, PPP1R37,
PPP2R5B, PRDM15, PRIM1, PROX1, PRR19, PRRT3, PRRT4, PSG2, PSMA1, PTGR1, PTPRN2, PXN, PYGL, QSOX1, RAB11FIP4, RAB14, RABGAP1L, RAD23B, RAD54L, RAD9B, RAPGEF3, RASL11A, RAVER2, RECK, REEP3,
RFX1, RGS5, RIMS3, RMP64, RNF128, RNF38, RNH1, RRAGD, RRP9, RSPO1, RTF2, SACK1F, SACS, SAMD15, SAP130, SCAMP1, SCAMP3, SCD, SCIN, SEC13, SEMA6D, SETD5, SFT2D2, SGPL1, SH2B1,
SH3BP5, SHCBP1L, SIM1, SKIC8, SLC25A23, SLC25A32, SLC2A11, SLC2A5, SLC35A3, SLC35F6, SLC41A1, SLC48A1, SLC4A5, SLC4A8, SLC66A1LP, SLC8A2, SLC9D1, SMAD3, SMAP2, SNCAIP, SNX15, SNX17, SOX1, SPG11, SRCAP,
SRSF1, SSB, SSTR5, ST8SIA6, STIM1, STK11IP, STK24, STK32C, STK40, STOML1, STX1B, TAMALIN, TBC1D1, TBC1D16, TBCB, TBL3, TFAP2A, TLCD3B, TMCC3, TMED8, TMEM130, TMEM14A, TMEM14B, TMPRSS2, TNFRSF8,
TOMM20, TP53, TP53I3, TPBG, TRAF2, TRAPPC1, TRAPPC12, TRAPPC2, TRAPPC2B, TRAPPC3, TRMT10B, TRO, TTC17, TTLL5, TTLL9, TUFM, TULP3, TUSC2, TXNRD1, TZMP1, UBE2E2, UIMC1, ULBP2, UROS, USP2,
USP39, USP47, UXS1, VAMP1, VAMP8, VCF1, VDAC1, VGLL3, VGLL4, VOPP1, VPS29, VPS36, WASHC3, WASL, WDR55, WDR77, WEE1, WIPF2, WNT2B, WNT8A, WRAP53, XG, XPO1, YPEL5, ZBTB43,
ZDHHC8, ZKSCAN2, ZNF177, ZNF195, ZNF2, ZNF202, ZNF221, ZNF224, ZNF304, ZNF329, ZNF331, ZNF337, ZNF346, ZNF382, ZNF442, ZNF514, ZNF547, ZNF559, ZNF566, ZNF667, ZNF687, ZNF696, ZNF823, ZNF827, ZNF865
